# 277 min post first-cleavage Ce

Organism: Caenorhabditis elegans
Source: WormBase development annotations

The time period encompassing the 277th minute post first cleavage at 20 Centigrade with respect to Sulston's lineage tree.

Genes expressed at this stage: WBPaper00040986 (79):
nhr-68, vab-7, hlh-3, tps-2, eor-1, fkh-4, nhr-69, alr-1, ama-1, C50F7.5, nhr-49, lin-26, sdz-28, dhhc-10, cep-1, F16B12.6, hlh-16, gadr-1, F21D5.9, mnm-2, tbx-9, cnd-1, tbx-11, glp-1, pros-1,
lin-32, dsl-1, attf-4, sup-37, lin-11, nhr-23, ceh-36, dpy-31, moe-3, ceh-16, unc-130, nhr-25, saeg-2, egl-27, C25D7.10, pgp-3, ceh-41, nhr-171, sma-9, ceh-32, R144.3, lsy-27, nhr-2, tbx-8, pal-1,
tlp-1, rbm-26, T22C8.3, nfyb-1, myrf-2, egl-5, madf-10, die-1, ceh-6, zip-8, ceh-21, elt-6, cdc-5L, mab-5, rad-54.L2, pha-4, mep-1, swsn-7, tbx-35, eef-1A.1, pbrm-1, nhr-67, lin-39, dpl-1, mir-57,
ges-1, ceh-43, elt-1, B0310.2

Identifier: WBls:0000388
Parent terms: is a occurrent; is a C. elegans life stage occurring during gastrulation; part of gastrulating embryo Ce
